# UCKL1

Organism: Homo sapiens
Source: Harmonizome dataset Pathway Commons Protein-Protein Interactions
Set type: interacting protein
Association: protein-protein associations from low-throughput or high-throughput protein-protein interaction data
Measurement: association by data aggregation

uridine-cytidine kinase 1-like 1. The protein encoded by this gene is a uridine kinase. Uridine kinases catalyze the phosphorylation of uridine to uridine monophosphate. This protein has been shown to bind to Epstein-Barr nuclear antigen 3 as well as natural killer lytic-associated molecule. Ubiquitination of this protein is enhanced by the presence of natural killer lytic-associated molecule. In addition, protein levels decrease in the presence of natural killer lytic-associated molecule, suggesting that association with natural killer lytic-associated molecule results in ubiquitination and subsequent degradation of this protein. Alternative splicing results in multiple transcript variants. [provided by RefSeq, Nov 2014] (NCBI Entrez Gene Database, 54963)

Genes (5):
- ONECUT1 (one cut homeobox 1)
- HNF4A (hepatocyte nuclear factor 4 alpha)
- CIAO1 (cytosolic iron-sulfur assembly component 1)
- UBC (ubiquitin C)
- RNF19B (ring finger protein 19B)

Link: http://www.ncbi.nlm.nih.gov/gene/54963
